# calcium channel activity

Organism: Bos taurus
Source: Gene Ontology annotations
Aspect: molecular function
Evidence codes: IBA biological aspect of ancestor; IDA direct assay; IEA electronic annotation; IMP mutant phenotype; ISS sequence or structural similarity

Enables the energy-independent facilitated diffusion of a calcium ion through a transmembrane aqueous pore or channel.

Genes annotated directly (13):
- ANXA2 (annexin A2): enables, IMP PMID:18597635
- ANXA6 (annexin A6): enables, IMP PMID:18597635
- CACNB1 (calcium voltage-gated channel auxiliary subunit beta 1): enables, IDA PMID:15777842
- GRIN1 (glutamate ionotropic receptor NMDA type subunit 1): contributes to, IEA
- GRIN3B (glutamate ionotropic receptor NMDA type subunit 3B): contributes to, IEA
- PKD1 (polycystin 1, transient receptor potential channel interacting): contributes to, IEA | enables, IEA
- PKD2 (polycystin 2, transient receptor potential cation channel): contributes to, ISS | enables, ISS
- TMCO1 (transmembrane and coiled-coil domains 1): enables, IEA; ISS; IBA
- TRPC5 (transient receptor potential cation channel subfamily C member 5): enables, IDA PMID:10816590; IEA
- TRPM7 (transient receptor potential cation channel subfamily M member 7): enables, IBA; IEA
- TRPV1 (transient receptor potential cation channel subfamily V member 1): enables, IBA; IEA
- TRPV5 (transient receptor potential cation channel subfamily V member 5): enables, IEA; IBA
- TRPV6 (transient receptor potential cation channel subfamily V member 6): enables, IEA; IBA

Genes annotated directly: enables, IEA (28):
TRPM4, ORAI1, TRPC2, TMC1, TMC2, TRPC1, TRPM3, PANX3, ITPR3, CATSPER1, TPCN2, A0AAA9S9T4, ITPR2, TRPA1, RYR2, TRPC7, RYR3, MCOLN1, RYR1, TMEM37, ITPR1, TRPV4, GRIN2A, TRPC6, TRPC4,
MCU, TRPC3, TRPM1

Genes annotated directly: enables, IBA (13):
F1MLH0 FAIM2 GRINA LOC101904413 PKD1L3 PKD2L1 SLC24A1 SLC24A2 SLC24A3 SLC24A4 SLC24A5 TMBIM6 TRPV3

Further genes annotated to more specific terms (40):
TRPM2, CACNA1D, GRIK3, P2RX1, ORAI3, CACNA1S, CACNB3, CACNG1, NCS1, TSPOAP1, P2RX4, CACNB4, CACNG3, CACHD1, CACNG4, TRPM8, CACNA1B, OPRM1, ORAI2, GRIN2D, CACNA2D3, CACNG5, CACNA1E, CACNB2, CACNA1F,
CACNA2D1, CACNG2, CACNA1C, GRIN2B, CATSPER3, CACNA1G, GRM7, CACNA1I, CACNG8, CACNA1A, CATSPER4, CALHM1, CATSPER2, CACNG7, STIM2

Identifier: GO:0005262
Parent terms: is a monoatomic cation channel activity; is a calcium ion transmembrane transporter activity
Child terms with annotated genes: voltage-gated calcium channel activity (37); store-operated calcium channel activity (10); ligand-gated calcium channel activity (19)
